# Glucocorticoid deficiency familial

Organism: Homo sapiens
Source: Enrichr library Rare Diseases AutoRIF ARCHS4 Predictions
Set type: genes associated with a disease
Resource: https://amp.pharm.mssm.edu/geneshot/

Genes (200):
ARHGAP30, DENND4B, ADCY7, ELL, GNS, MYO9B, MAPKAPK2, MAN2C1, INPPL1, NLRC5, GRAMD1A, APOL6, FOSL2, SLC8B1, PACS1, ACSL1, PARP10, GNAI2, TRIM25, FAM53B, CHMP4B, EML3, FBRS, NOP9, IGF2R,
STK40, WDTC1, HELZ2, POR, SUN2, TPCN1, PPP6R1, MYO1G, DNM2, EHD1, USF2, EHBP1L1, GRK2, ZNF592, TCIRG1, LAPTM5, NCKAP1L, ACIN1, KMT2B, RPS6KA1, CHST15, TGFB1, RXRA, KHNYN, ANAPC2,
TNFRSF14, IL4R, MINK1, PLEKHO2, ZNF710, PPP1R12C, AKNA, PACSIN2, CRTC2, KCNQ1, SEPTIN9, RAB35, UPF1, TNFRSF1B, TMBIM1, LILRB2, REXO1, IL10RA, TBC1D2B, SRRM2, ZDHHC5, FMNL1, GRK6, MAN2B1, CD4,
PSD4, PPP6R2, GAA, TRAPPC10, KLF13, PHRF1, TTC7A, TAP1, USP19, FURIN, PNPLA6, SUPT6H, MAP3K3, ARHGAP45, TNIP1, CTSZ, AGPAT3, PIK3R5, NADK, SRCAP, ARHGAP4, GMIP, ABCD1, TRAPPC14, CTSS,
H6PD, FCGRT, PIM3, TYK2, TEP1, MVP, SMCR8, PBX2, HLA-B, GBP2, RAPGEF1, TICAM1, RNF19B, SBNO2, MAP3K11, HCLS1, LAMP1, NINJ1, XAB2, ARAP1, ISY1-RAB43, CSNK1G2, SLC38A10, SMAP2, MLLT6,
APH1A, TMEM63A, TLN1, IL17RA, ELF4, MOGS, TAOK2, MCL1, CLASRP, SH3BP1, SBF1, TGOLN2, RELB, ABCA7, TOM1, PRKCD, DOCK2, ARHGEF18, PPM1M, CMTR1, ARHGEF1, OGFR, ZSWIM8, THEMIS2, CTDSP1,
ARHGEF11, LRCH4, ENGASE, VASP, TMEM127, ZC3H12A, SLC15A3, NBEAL2, UNC93B1, HLA-E, IL13RA1, MGAT1, NUCB1, STAT5B, DOT1L, EFHD2, ARHGEF2, RASSF5, IL6R, ANXA11, BCL3, STXBP2, CSK, TYMP, LRP10,
KDM5C, ARRB2, FOXO4, KDM2A, AP5B1, PLCB2, CEBPB, GRN, SDF4, RNF213, NFKB2, UBR4, STAT6, LENG8, CLCN7, TMC6, ZNF316, HLA-A, ARHGAP27, CYTH1, HCK, WIPF1, TMEM259, GAK, WDR81
